Organism: Sus scrofa
Source: Gene Ontology annotations
Aspect: molecular function
Evidence codes: IEA electronic annotation

Genes annotated directly: enables, IEA (4):
FZR1, CDC20B, FBXW7, CDC20

Further genes annotated to more specific terms (5):
BTRC, ENTREP1, PEX12, RBCK1, SKP1

GO term: ubiquitin-protein transferase activator activity
Binds to and increases the activity of a ubiquitin-protein transferase.
Identifier: GO:0097027
Parent terms: is a enzyme activator activity; is a ubiquitin-protein transferase regulator activity
Child terms with annotated genes: ubiquitin ligase activator activity (7)
